Organism: Mus musculus
Source: TransmiR v3, ChIP-seq

Level 1: binding at a predicted promoter (20):
- mmu-mir-101c
- mmu-mir-191
- mmu-mir-207
- mmu-mir-219a-1
- mmu-mir-290a
- mmu-mir-291a
- mmu-mir-291b
- mmu-mir-292a
- mmu-mir-293
- mmu-mir-294
- mmu-mir-295
- mmu-mir-3074-2
- mmu-mir-425
- mmu-mir-450a-1
- mmu-mir-450a-2
- mmu-mir-450b
- mmu-mir-497b
- mmu-mir-542
- mmu-mir-6236
- mmu-mir-760

Level 2: binding at a promoter supported by high-throughput data (3):
- mmu-mir-219c
- mmu-mir-324
- mmu-mir-6992

Transcription factor: Dgcr8 (DGCR8, microprocessor complex subunit)
